Organism: Caenorhabditis elegans
Source: Gene Ontology annotations
Aspect: molecular function
Evidence codes: IBA biological aspect of ancestor; IDA direct assay; IMP mutant phenotype

Genes annotated directly (5):
- gcy-31 (Soluble guanylate cyclase gcy-31;guanylate cyclase): enables, IMP PMID:19323996; IBA
- gcy-33 (Soluble guanylate cyclase gcy-33;guanylate cyclase): enables, IMP PMID:19323996; IDA PMID:21491957; IBA
- gcy-35 (Guanylate cyclase domain-containing protein;Soluble guanylate cyclase gcy-35): enables, IMP PMID:15220933; IMP PMID:19323996
- gcy-36 (Soluble guanylate cyclase gcy-36): enables, IMP PMID:19323996
- glb-5 (Globin domain-containing protein): enables, IDA PMID:19262507

GO term: oxygen sensor activity
Binding to and responding, e.g. by conformational change, to changes in the cellular level of oxygen (O2).
Identifier: GO:0019826
Parent terms: is a molecular sensor activity
